# THAP1 (THAP domain containing 1) (part 1 of 2)

Organism: Homo sapiens
Source: TFLink, small- and large-scale evidence

Targets (6657):
AAAS, AAMDC, AAMP, AANAT, AAR2, AARS2, AARSD1, AASDH, AATF, ABCA2, ABCA3, ABCA7, ABCB10, ABCB6, ABCB8, ABCC10, ABCC12, ABCC3, ABCC5, ABCD1, ABCD2, ABCD3, ABCF1, ABCF2, ABCF3,
ABHD11, ABHD12, ABHD12B, ABHD13, ABHD14A-ACY1, ABHD14B, ABHD15, ABHD16B, ABHD17B, ABHD18, ABHD3, ABHD5, ABI2, ABITRAM, ABL1, ABLIM2, ABR, ABRAXAS2, ABTB1, ACAA1, ACACA, ACAD10, ACAD8, ACAD9, ACAP2,
ACAP3, ACAT1, ACBD3, ACBD4, ACBD5, ACD, ACE, ACER2, ACHE, ACIN1, ACLY, ACO2, ACOT13, ACOT8, ACOX3, ACP1, ACP2, ACP6, ACSF3, ACSL4, ACSS2, ACTB, ACTL6A, ACTL6B, ACTN1,
ACTN2, ACTN3, ACTN4, ACTR1A, ACTR2, ACTR3, ACTR3B, ACTR5, ACTR8, ACVR1, ACVR2A, ACVR2B, ACY1, ACYP1, ADAM17, ADAM8, ADAMTS14, ADAMTS3, ADAMTS4, ADAMTS5, ADAMTSL4, ADAMTSL5, ADAP2, ADARB1, ADAT1,
ADAT2, ADAT3, ADCK1, ADCK2, ADCY3, ADD1, ADD2, ADGB, ADGRD2, ADGRE3, ADGRG5, ADGRL1, ADHFE1, ADISSP, ADK, ADM, ADM2, ADNP, ADO, ADORA2B, ADPRM, ADPRS, ADRA2B, ADRA2C, ADSS2,
AEN, AFDN, AFF4, AFG1L, AFG2B, AFMID, AFTPH, AGBL3, AGBL5, AGFG1, AGFG2, AGK, AGL, AGO2, AGO4, AGPAT2, AGPAT3, AGPAT5, AGPS, AGRN, AGTRAP, AHCTF1, AHCY, AHCYL1, AHCYL2,
AHI1, AHNAK2, AHSA2P, AIDA, AIF1L, AIFM1, AIFM3, AIMP1, AIP, AIRIM, AJAP1, AJUBA, AK1, AK2, AK4, AK6, AK9, AKAP1, AKAP13, AKAP17A, AKAP8, AKAP8L, AKAP9, AKIP1, AKIRIN1,
AKR1D1, AKR7A2, AKT1, AKT1S1, AKT2, ALAD, ALAS1, ALDH18A1, ALDH1B1, ALDH4A1, ALDH5A1, ALDH6A1, ALDOA, ALG1, ALG10B, ALG12, ALG3, ALG8, ALG9, ALK, ALKBH2, ALKBH3, ALKBH4, ALKBH5, ALMS1,
ALOXE3, ALPK1, ALX4, ALYREF, AMACR, AMBRA1, AMD1, AMDHD2, AMER1, AMFR, AMIGO2, AMN1, AMPD3, ANAPC1, ANAPC11, ANAPC2, ANAPC5, ANG, ANGEL2, ANGPTL4, ANGPTL8, ANK1, ANKFY1, ANKH, ANKHD1,
ANKHD1-EIF4EBP3, ANKIB1, ANKLE2, ANKRA2, ANKRD11, ANKRD12, ANKRD13A, ANKRD13B, ANKRD13C, ANKRD13C-DT, ANKRD13D, ANKRD16, ANKRD17, ANKRD2, ANKRD23, ANKRD24, ANKRD28, ANKRD31, ANKRD33B, ANKRD34A, ANKRD35, ANKRD37, ANKRD39, ANKRD40, ANKRD42,
ANKRD46, ANKRD52, ANKRD54, ANKRD63, ANKS1A, ANKS3, ANKZF1, ANLN, ANO1, ANO10, ANO4, ANO8, ANO9, ANP32A, ANTKMT, ANTXRL, ANXA11, ANXA4, ANXA5, ANXA9, AOPEP, AP1B1, AP1G1, AP1M1, AP1S1,
AP1S2, AP2A1, AP2B1, AP2M1, AP3B1, AP3B2, AP3M1, AP4B1, AP4E1, AP4M1, AP5B1, AP5M1, AP5Z1, APAF1, APBB3, APC, APC2, APEX1, APEX2, API5, APIP, APLF, APLP2, APMAP, APOB,
APOC3, APOM, APRT, APTX, AQR, ARAF, ARAP1, ARC, AREG, ARF1, ARF3, ARF4, ARF5, ARF6, ARFGAP1, ARFGAP2, ARFGEF2, ARFIP1, ARFIP2, ARFRP1, ARHGAP1, ARHGAP10, ARHGAP12, ARHGAP21, ARHGAP22,
ARHGAP4, ARHGAP40, ARHGAP42, ARHGAP44, ARHGDIA, ARHGEF10, ARHGEF11, ARHGEF12, ARHGEF16, ARHGEF37, ARID1A, ARID2, ARID3A, ARID3B, ARID4B, ARK2N, ARL15, ARL16, ARL2, ARL2-SNX15, ARL3, ARL4A, ARL4D, ARL5A, ARL6IP1,
ARL6IP6, ARL8A, ARL8B, ARMC1, ARMC10, ARMC2, ARMC6, ARMC7, ARMC9, ARMH1, ARMH3, ARPC1A, ARPC1B, ARPC2, ARPC3, ARPC4, ARPC4-TTLL3, ARPC5, ARPC5L, ARRDC1, ARRDC2, ARRDC4, ARSA, ARV1, ARVCF,
ASAP2, ASB13, ASB6, ASCC3, ASF1B, ASH1L, ASIC1, ASIC3, ASL, ASNS, ASPHD1, ASPNAT, ASS1, ASXL1, ASXL2, ATAD2B, ATAD3A, ATAD3B, ATAD5, ATAT1, ATE1, ATF6, ATF6B, ATG10, ATG13,
ATG16L1, ATG2A, ATG3, ATG4A, ATG4D, ATG5, ATG7, ATL2, ATMIN, ATN1, ATOSB, ATP10D, ATP11A, ATP13A1, ATP13A2, ATP13A4, ATP1A3, ATP23, ATP2B1, ATP2C2, ATP5F1A, ATP5F1B, ATP5F1D, ATP5F1E, ATP5MC1,
ATP5ME, ATP5MF-PTCD1, ATP5MK, ATP5PB, ATP5PD, ATP5PO, ATP6AP1, ATP6AP1L, ATP6V0A2, ATP6V0B, ATP6V0C, ATP6V0D1, ATP6V0E1, ATP6V0E2, ATP6V1B2, ATP6V1C1, ATP6V1D, ATP6V1E1, ATP6V1G1, ATP6V1G2-DDX39B, ATP6V1H, ATP8B3, ATP8B4, ATP9B, ATPAF2,
ATR, ATRAID, ATRIP, ATRN, ATXN1, ATXN10, ATXN2, ATXN2L, ATXN3, ATXN7, ATXN7L1, ATXN7L2, ATXN7L3B, AUH, AUNIP, AUP1, AURKA, AURKAIP1, AVPI1, AVPR2, AXIN1, AXL, AZI2, AZIN1, AZIN2,
B2M, B3GALNT2, B3GALT4, B3GALT6, B3GAT2, B3GAT3, B3GLCT, B3GNT2, B3GNT9, B4GALNT3, B4GALNT4, B4GALT3, B4GALT5, B4GALT7, B4GAT1, B9D1, BACE2, BACH1, BACH2, BAD, BAG1, BAG5, BAG6, BAHCC1, BAHD1,
BAIAP2, BAIAP2L1, BAIAP3, BAK1, BAMBI, BANP, BAP1, BAP18, BARHL1, BARHL2, BATF2, BATF3, BAX, BAZ1B, BBIP1, BBLN, BBOF1, BBS1, BBS10, BBS12, BBS9, BCAM, BCAN, BCAP29, BCAP31,
BCAR3, BCAS2, BCAS4, BCAT2, BCCIP, BCDIN3D, BCKDHA, BCKDHB, BCKDK, BCL2, BCL2L13, BCL2L2, BCL3, BCL6B, BCL7B, BCL7C, BCL9L, BCLAF1, BDKRB2, BDP1, BECN1, BEND3, BEND6, BEND7, BET1,
BET1L, BEX4, BFAR, BHLHA15, BHLHA9, BHLHE23, BHLHE40, BICD1, BICD2, BICDL1, BICRA, BICRAL, BID, BIRC2, BIRC6, BKGD, BLMH, BLOC1S1, BLOC1S2, BLOC1S3, BLOC1S5, BLOC1S5-TXNDC5, BLTP1, BLTP2, BLTP3A,
BLVRA, BMAL2, BMF, BMP1, BMP2K, BMP6, BMP8A, BMP8B, BMPR1A, BMS1, BOD1, BOD1L1, BOLA3, BOP1, BORA, BORCS8, BPHL, BPNT2, BPTF, BRAF, BRAP, BRCA1, BRCA2, BRCC3, BRD2,
BRD3OS, BRD4, BRD7, BRD8, BRD9, BRF2, BRI3, BRICD5, BRIX1, BRMS1, BROX, BRPF1, BRPF3, BRSK1, BRWD1, BSN, BSX, BTAF1, BTBD10, BTBD19, BTBD7, BTBD9, BTD, BTF3, BTG2,
BTG3, BUB1, BUB3, BUD13, BUD23, BUD31, BYSL, C10orf143, C11orf24, C11orf65, C11orf68, C11orf71, C11orf98, C15orf40, C16orf46, C16orf95, C17orf75, C18orf21, C18orf32, C19orf12, C19orf38, C19orf44, C19orf47, C19orf73, C1GALT1C1,
C1orf159, C1orf174, C1orf232, C1orf35, C1orf50, C1orf52, C1orf74, C1QA, C1QBP, C1QC, C1QL1, C1QTNF5, C2, C20orf96, C21orf58, C21orf91, C2CD2, C2CD2L, C2CD3, C2CD4C, C2CD5, C2orf15, C2orf42, C2orf76, C2orf81,
C3orf38, C3orf70, C4orf36, C4orf46, C5AR1, C5orf22, C5orf34, C5orf63, C6orf120, C6orf47, C6orf52, C6orf62, C6orf89, C7orf25, C8G, C8orf33, C8orf44, C8orf58, C8orf82, C8orf88, C9, C9orf72, C9orf78, C9orf85, CA11,
CA2, CA5A, CA8, CAAP1, CAB39, CACFD1, CACHD1, CACNA1G, CACNA1H, CACNB1, CACNG7, CACTIN, CACUL1, CAD, CAGE1, CALB2, CALCOCO2, CALM1, CALM2, CALM3, CALR, CALR3, CALY, CAMK1D, CAMK2G,
CAMK2N1, CAMKMT, CAMLG, CAMSAP1, CAMSAP3, CAMTA1, CAMTA2, CAND1, CANT1, CANX, CAPN10, CAPN14, CAPN15, CAPN7, CAPRIN1, CAPRIN2, CAPZA1, CAPZB, CARD19, CARD8, CARINH, CARM1, CARMIL1, CARMIL2, CARNMT1,
CARS2, CASKIN1, CASKIN2, CASP2, CASP6, CASP9, CASTOR3P, CAT, CATSPER4, CATSPERD, CATSPERG, CATSPERH, CBARP, CBFA2T2, CBFA2T3, CBFB, CBL, CBLL1, CBLN1, CBLN3, CBR3, CBX1, CBX2, CBX3, CBX4,
CBX6, CBX7, CBX8, CBY1, CC2D1B, CCAR2, CCDC102A, CCDC102B, CCDC106, CCDC107, CCDC116, CCDC124, CCDC125, CCDC126, CCDC127, CCDC137, CCDC142, CCDC148, CCDC152, CCDC163, CCDC169, CCDC171, CCDC174, CCDC175, CCDC18,
CCDC186, CCDC187, CCDC191, CCDC25, CCDC28B, CCDC3, CCDC40, CCDC42, CCDC57, CCDC59, CCDC6, CCDC60, CCDC7, CCDC78, CCDC83, CCDC85A, CCDC85B, CCDC85C, CCDC86, CCDC87, CCDC88A, CCDC88C, CCDC9, CCDC90B, CCDC92,
CCDC97, CCER2, CCHCR1, CCL15, CCL15-CCL14, CCNB1, CCND1, CCND3, CCNE2, CCNF, CCNG1, CCNG2, CCNI, CCNJ, CCNK, CCNL1, CCNL2, CCNO, CCNT1, CCNT2, CCP110, CCS, CCT2, CCT4, CCT5,
CCT6A, CCT6B, CCT7, CCT8, CD151, CD164, CD164L2, CD22, CD276, CD2AP, CD2BP2, CD302, CD46, CD55, CD58, CD59, CD72, CD80, CD8A, CD9, CDAN1, CDC123, CDC20, CDC20B, CDC25B,
CDC25C, CDC26, CDC34, CDC37, CDC37L1, CDC42, CDC42BPA, CDC42BPB, CDC42BPG, CDC42EP2, CDC42EP4, CDC42EP5, CDC42SE1, CDC45, CDC50A, CDC73, CDCA2, CDCA3, CDCA4, CDCA5, CDCA7, CDCA7L, CDCA8, CDCP2, CDH15,
CDH24, CDHR3, CDIN1, CDIP1, CDK11A, CDK11B, CDK17, CDK20, CDK2AP2, CDK5, CDK5R1, CDK5R2, CDK5RAP1, CDK5RAP2, CDK6, CDK7, CDK9, CDKL3, CDKL5, CDKN1C, CDKN2AIP, CDKN2C, CDKN2D, CDNF, CDPF1,
CDS1, CEACAM16, CEBPA, CELF1, CELF3, CELF6, CELSR2, CELSR3, CEMIP, CEMP1, CENATAC, CENPA, CENPB, CENPBD1P, CENPF, CENPL, CENPN, CENPO, CENPP, CENPS, CENPU, CENPW, CEP104, CEP112, CEP126,
CEP131, CEP135, CEP152, CEP162, CEP170, CEP19, CEP192, CEP250, CEP295, CEP295NL, CEP350, CEP41, CEP43, CEP44, CEP57, CEP57L1, CEP72, CEP76, CEP83, CEP85, CEP95, CERCAM, CERK, CERKL, CERS2,
CES2, CETN1, CETN3, CFAP184, CFAP20, CFAP20DC, CFAP210, CFAP221, CFAP263, CFAP298, CFAP298-TCP10L, CFAP410, CFAP418, CFAP45, CFAP54, CFAP57, CFAP58, CFAP97, CFAP97D1, CFAP99, CFDP1, CGGBP1, CHAF1A, CHAF1B, CHAMP1,
CHAT, CHCHD1, CHCHD10, CHCHD2, CHCHD3, CHCHD5, CHCHD6, CHCHD7, CHCT1, CHD1, CHD1L, CHD6, CHD7, CHD9, CHERP, CHFR, CHGB, CHKA, CHKB-CPT1B, CHLSN, CHML, CHMP1A, CHMP1B, CHMP2A, CHMP2B,
CHMP3, CHMP4B, CHMP7, CHN1, CHP1, CHP2, CHPF, CHPF2, CHRAC1, CHRD, CHRM1, CHST10, CHST14, CHSY1, CHTF18, CHTF8, CHUK, CIAO1, CIAO2A, CIAPIN1, CIB1, CIC, CILK1, CILP, CIMAP2,
CINP, CIP2A, CIRBP, CISD1, CISD2, CISD3, CISH, CITED2, CIZ1, CKAP2L, CKAP5, CKLF, CKLF-CMTM1, CKS1B, CLBA1, CLCN2, CLCN3, CLCN6, CLCN7, CLCNKB, CLDN14, CLDN15, CLDN23, CLDN5, CLDN6,
CLDND1, CLEC16A, CLEC4G, CLHC1, CLIC1, CLIC3, CLIC4, CLINT1, CLIP1, CLIP2, CLK1, CLK3, CLMB, CLN3, CLN8, CLOCK, CLP1, CLPB, CLPSL2, CLPTM1L, CLPX, CLSTN1, CLTB, CLTC, CLTCL1,
CMAS, CMC1, CMIP, CMPK1, CMTM4, CMTR1, CNBD2, CNBP, CNGA1, CNGA4, CNIH1, CNIH2, CNIH3, CNKSR3, CNNM2, CNNM3, CNNM4, CNOT1, CNOT2, CNOT3, CNOT4, CNOT6, CNOT7, CNOT9, CNPPD1,
CNPY2, CNPY3, CNPY4, CNTD1, CNTFR, CNTRL, COA5, COA7, COA8, COASY, COCH, COG1, COG2, COG5, COG6, COG7, COG8, COIL, COL12A1, COL16A1, COL18A1, COL6A1, COLGALT1, COMMD1, COMMD2,
COMMD8, COMMD9, COMT, COMTD1, COP1, COPG1, COPG2, COPRS, COPS2, COPS5, COPS6, COPS7A, COPS7B, COQ10A, COQ10B, COQ2, COQ4, COQ5, COQ7, COQ9, CORO1C, CORO2A, CORO7, COTL1, COX15,
COX16, COX19, COX5A, COX6A1, COX6B1, COXFA4, COXFA4L3, CPAP, CPD, CPEB2, CPEB4, CPLANE2, CPLX1, CPNE1, CPNE2, CPNE5, CPNE7, CPNE9, CPPED1, CPSF1, CPSF2, CPSF3, CPSF4, CPSF6, CPSF7,
CPTP, CRABP2, CRACD, CRADD, CRAMP1, CRAT, CRBN, CREB3, CREB3L4, CREBBP, CREBL2, CREBRF, CREG1, CREG2, CRELD1, CRELD2, CRHR1, CRIPAK, CRIPT, CRISPLD2, CRK, CRKL, CRLF3, CRPPA, CRTAP,
CRYBG1, CRYBG3, CRYZL1, CS, CSAD, CSDE1, CSGALNACT1, CSGALNACT2, CSK, CSKMT, CSNK1A1, CSNK1D, CSNK1G1, CSNK1G2, CSNK2A1, CSNK2A2, CSNK2B, CSPP1, CSRNP2, CSTB, CSTF1, CSTF2, CSTF2T, CSTPP1, CT55,
CTC1, CTCF, CTDNEP1, CTDP1, CTDSP1, CTNNAL1, CTNNB1, CTNNBIP1, CTNNBL1, CTNS, CTSA, CTTNBP2NL, CTU1, CTU2, CTXN1, CUEDC2, CUL3, CUL4A, CUL7, CUL9, CUTA, CUX1, CWC27, CXCL12, CXCL17,
CXorf38, CXorf58, CYB561, CYB561A3, CYB561D1, CYB5D1, CYB5D2, CYB5R4, CYB5R5, CYBA, CYC1, CYCS, CYP11A1, CYP1A1, CYP20A1, CYP2E1, CYP46A1, CYP4V2, CYP51A1, CYREN, CYSRT1, CYTH1, CYTH3, CYTL1, CZIB,
DAB1, DAD1, DAGLB, DALRD3, DAO, DAP, DAPK3, DARS2, DAXX, DAZAP1, DBH, DBI, DBP, DCAF1, DCAF11, DCAF17, DCAF4, DCAF4L2, DCAF5, DCAF6, DCAF7, DCAKD, DCBLD1, DCDC2, DCK,
DCLRE1B, DCLRE1C, DCP1A, DCP1B, DCPH1, DCTN1, DCTN2, DCTN3, DCTN4, DCTN5, DCTN6, DCTPP1, DCUN1D3, DCUN1D4, DCUN1D5, DDA1, DDHD1, DDIT3, DDOST, DDX18, DDX19A, DDX19B, DDX20, DDX23, DDX24,
DDX27, DDX31, DDX39A, DDX39B, DDX3X, DDX41, DDX42, DDX46, DDX47, DDX50, DDX51, DDX52, DDX54, DDX55, DDX6, DECR1, DEDD, DEDD2, DEF6, DEF8, DELE1, DENND1A, DENND2B, DENND4B, DENND5A,
DENND5B, DENND6A, DENND6B, DENR, DEPDC1, DEPDC5, DEPTOR, DERL1, DERL2, DERL3, DERPC, DESI1, DESI2, DET1, DEXI, DFFA, DFFB, DGAT1, DGAT2, DGCR2, DGCR6L, DGCR8, DGKE, DGKQ, DGKZ,
DGUOK, DHCR24, DHCR7, DHDDS, DHODH, DHPS, DHRS11, DHRS13, DHRS3, DHX15, DHX30, DHX33, DHX34, DHX35, DHX36, DHX38, DHX57, DHX8, DIABLO, DIAPH1, DIDO1, DIP2A, DIP2B, DIPK1A, DIPK1B,
DIPK2A, DISP2, DISP3, DKC1, DKKL1, DLG2, DLG4, DLG5, DLGAP2, DLL1, DLL4, DLST, DLX2, DLX3, DLX4, DMAP1, DMC1, DMGDH, DMWD, DNAAF1, DNAAF10, DNAAF11, DNAAF19, DNAAF2, DNAAF5,
DNAAF8, DNAH14, DNAI4, DNAJA1, DNAJA3, DNAJB11, DNAJB14, DNAJB2, DNAJB6, DNAJB9, DNAJC10, DNAJC11, DNAJC13, DNAJC14, DNAJC16, DNAJC24, DNAJC25, DNAJC25-GNG10, DNAJC27, DNAJC3, DNAJC30, DNAJC5, DNAJC8, DNAL1, DNAL4,
DNASE1, DNER, DNLZ, DNM1, DNM1L, DNM2, DNM3, DNMBP, DNMT1, DNMT3A, DNMT3L, DNPEP, DNPH1, DNTTIP1, DOC2A, DOCK4, DOCK6, DOCK9, DOK1, DOLK, DOLPP1, DONSON, DOP1A, DOT1L, DPAGT1,
DPCD, DPF1, DPF2, DPH1, DPH2, DPH3, DPH6, DPH7, DPM1, DPP3, DPP7, DPP8, DPP9, DPY19L3, DPY19L4, DPYSL4, DR1, DRAP1, DRAXIN, DRC10, DRC11L, DRC3, DRC4, DRC5, DRC9,
DRD1, DRGX, DROSHA, DSCC1, DSE, DSN1, DST, DSTYK, DTL, DTWD1, DTX1, DTYMK, DUS1L, DUS3L, DUS4L, DUSP1, DUSP10, DUSP11, DUSP12, DUSP14, DUSP23, DUSP3, DUSP4, DUSP7, DUSP8,
DVL1, DVL2, DVL3, DXO, DYNC1I1, DYNC1I2, DYNC1LI1, DYNC1LI2, DYNC2H1, DYNC2I1, DYNC2I2, DYNC2LI1, DYNLL1, DYNLRB2, DYNLT1, DYNLT2, DYNLT2B, DYNLT3, DYNLT4, DYRK1B, DYRK2, DYRK3, DZANK1, DZIP3, E2F1,
E2F2, E2F3, E2F4, E2F7, E4F1, EAPP, EBF1, EBPL, ECE1, ECH1, ECHDC3, ECI1, ECI2, ECSIT, ECT2, EDC4, EDEM1, EDEM2, EDEM3, EDF1, EEA1, EEF1A1, EEF1A2, EEF1AKMT4-ECE2, EEF1D,
EEF1E1, EEF1E1-BLOC1S5, EEF2, EEF2K, EEF2KMT, EEFSEC, EEIG1, EEIG2, EEPD1, EFCAB11, EFCAB12, EFCAB14, EFCAB7, EFEMP2, EFHB, EFHC1, EFHD2, EFL1, EFNA1, EFNA2, EFNA4, EFR3A, EFTUD2, EGFL7, EGFLAM,
EGLN2, EGR1, EGR3, EGR4, EHBP1, EHBP1L1, EHD1, EHD3, EHMT1, EHMT2, EID2B, EIF1, EIF1AD, EIF1B, EIF2A, EIF2AK3, EIF2B1, EIF2B2, EIF2B3, EIF2B4, EIF2D, EIF2S1, EIF3A, EIF3B, EIF3D,
EIF3H, EIF3J, EIF3K, EIF3M, EIF4B, EIF4E1B, EIF4EBP2, EIF4EBP3, EIF4ENIF1, EIF4G1, EIF4G2, EIF4G3, EIF4H, EIF5, EIF5A, EIF5A2, EIF5B, EIPR1, ELAC1, ELAC2, ELAVL1, ELAVL3, ELF2, ELF4, ELK4,
ELMOD1, ELMOD2, ELOA, ELOB, ELOC, ELOF1, ELOVL1, ELOVL2, ELOVL5, ELP1, ELP2, ELP6, EMC1, EMC2, EMC3, EMC7, EMC8, EME2, EMG1, EMID1, EMILIN2, EML3, EML4, EML5, EML6,
EMP2, EMP3, EMSY, EN1, EN2, ENDOD1, ENDOG, ENDOV, ENGASE, ENKUR, ENO1, ENO3, ENOPH1, ENPP1, ENPP3, ENSA, ENTPD2, ENTPD5, ENTPD8, ENTR1, ENTREP3, ENY2, EOLA1, EOLA2, EP400,
EP400P1, EPG5, EPHB4, EPHB6, EPM2AIP1, EPN1, EPPK1, EPS15, EPS15L1, EPS8, EPS8L1, ERAP1, ERBB2, ERBIN, ERCC4, ERCC6L2, ERF, ERG28, ERH, ERI2, ERI3, ERLEC1, ERLIN2, ERMAP, ERMARD,
ERO1B, ERP29, ERP44, ERRFI1, ESCO1, ESCO2, ESD, ESF1, ESPL1, ESPN, ESR2, ESRRA, ESYT1, ETF1, ETFA, ETFB, ETNK2, ETS2, ETV3, ETV7, EVA1C, EVI5L, EXD1, EXD2, EXD3,
EXO1, EXO5, EXOC1, EXOC2, EXOC3, EXOC3L1, EXOC3L2, EXOC4, EXOC6, EXOC7, EXOSC2, EXOSC3, EXOSC4, EXOSC5, EXOSC6, EXOSC7, EXOSC9, EYA3, EZH1, EZH2, EZR, F2, F8, FA2H, FAABTP,
FAAP20, FABP5, FADD, FADS3, FAF1, FAHD1, FAM111A, FAM114A2, FAM117A, FAM120A, FAM131A, FAM131C, FAM13A, FAM149B1, FAM161A, FAM168A, FAM168B, FAM171A2, FAM174C, FAM180A, FAM187A, FAM193A, FAM193B, FAM199X, FAM204A,
FAM20B, FAM217B, FAM221B, FAM227A, FAM227B, FAM228A, FAM241B, FAM24B, FAM32A, FAM3A, FAM3B, FAM3C, FAM43B, FAM47E, FAM50A, FAM50B, FAM53A, FAM53B, FAM76A, FAM76B, FAM78A, FAM78B, FAM86C1P, FAM89B, FAN1,
FANCB, FANCC, FANCD2, FANCG, FANCL, FANCM, FAR1, FASN, FASTK, FASTKD2, FASTKD3, FASTKD4, FASTKD5, FAT1, FBF1, FBH1, FBLIM1, FBLN2, FBRS, FBXL13, FBXL14, FBXL15, FBXL17, FBXL18, FBXL5,
FBXL8, FBXL9P, FBXO11, FBXO15, FBXO17, FBXO22, FBXO24, FBXO28, FBXO3, FBXO30, FBXO31, FBXO32, FBXO36, FBXO4, FBXO41, FBXO42, FBXO44, FBXO45, FBXO48, FBXO6, FBXO7, FBXW11, FBXW2, FBXW4, FBXW5,
FBXW7, FBXW8, FBXW9, FCHO2, FCHSD1, FCHSD2, FCN3, FDPS, FDX2, FDXR, FEM1A, FEM1B, FES, FGD4, FGD6, FGF18, FGF19, FGF22, FGFR1OP2, FGFR3, FGFRL1, FHAD1, FHIP1B, FHIP2B, FHOD3,
FIBCD1, FIBP, FIG4, FIMP1, FIP1L1, FIS1, FITM2, FIZ1, FKBP14, FKBP15, FKBP1A, FKBP2, FKBP3, FKBP7, FKRP, FKTN, FLCN, FLOT1, FLT3LG, FLYWCH2, FMC1, FMN1, FMNL1, FMO4, FMO5,
FMR1, FN3K, FN3KRP, FNBP1, FNBP1L, FNDC10, FNDC11, FNDC3A, FNDC4, FNDC8, FNIP1, FNIP2, FNTA, FNTB, FOSL1, FOXA3, FOXH1, FOXJ1, FOXJ3, FOXK1, FOXK2, FOXL1, FOXL2NB, FOXM1, FOXN1,
FOXN2, FOXO1, FOXO3, FOXO6, FOXP4, FOXRED1, FOXRED2, FPGS, FRA10AC1, FREY1, FRMD5, FRMD7, FRMD8, FRMPD1, FRS2, FRS3, FRY, FRYL, FSAF1, FSD1, FSIP1, FTH1, FTL, FUBP1, FUCA2,
FUOM, FUS, FUZ, FXR2, FXYD7, FYCO1, FYTTD1, FZD1, FZD4, FZD5, FZD7, FZD8, FZR1, G3BP1, G3BP2, G6PC3, G6PD, GAA, GAB1, GABARAP, GABPB2, GABRQ, GADD45B, GADD45GIP1, GAK,
GAL3ST4, GALC, GALE, GALK2, GALNS, GALNT1, GALNT10, GALNT17, GALNT4, GALR2, GALT, GAN, GAPDH, GAPVD1, GAREM1, GAREM2, GARRE1, GARS1, GAS2L1, GAS2L2, GAS2L3, GATA1, GATA5, GATAD1, GATAD2A,
GATB, GATC, GATD1, GATM, GBA1, GBA2, GBF1, GBX1, GBX2, GCC1, GCHFR, GCKR, GCLC, GCLM, GCN1, GCSH, GDAP2, GDE1, GDF1, GDF15, GDF5, GDPD1, GDPD5, GDPGP1, GEMIN5,
GEMIN6, GEMIN7, GEMIN8, GET1, GET3, GET4, GFER, GFM2, GFOD1, GFPT1, GFPT2, GFY, GGA1, GGCT, GGCX, GGN, GGNBP2, GGPS1, GHITM, GID4, GID8, GIGYF1, GIMAP7, GINS1, GINS4,
GIPC1, GIPC2, GIPC3, GIT2, GJC2, GLB1L, GLB1L2, GLCCI1, GLCE, GLE1, GLI4, GLIS2, GLMN, GLO1, GLRA1, GLT8D1, GLT8D2, GLTP, GLUL, GLYATL2, GLYR1, GMEB1, GMEB2, GMIP, GMPPA,
GMPPB, GMPR2, GMPS, GNA11, GNA12, GNA13, GNAI3, GNAO1, GNAQ, GNAZ, GNB1, GNB1L, GNB2, GNB4, GNG3, GNG7, GNL1, GNL2, GNPAT, GNPDA1, GNPTAB, GNPTG, GNS, GOLGA2, GOLGA3,
GOLGA4, GOLGA8A, GOLPH3, GOLT1B, GON4L, GOPC, GORAB, GOSR1, GOT1, GOT2, GP1BB, GPAA1, GPALPP1, GPATCH11, GPATCH2L, GPATCH3, GPATCH4, GPATCH8, GPBP1, GPBP1L1, GPC2, GPCPD1, GPHA2, GPI, GPIHBP1,
GPKOW, GPN2, GPN3, GPR107, GPR137, GPR146, GPR148, GPR153, GPR155, GPR157, GPR160, GPR176, GPR3, GPRASP3, GPRIN1, GPS2, GPSM3, GPT2, GPX4, GPX7, GRB10, GRB2, GRHL1, GRHPR, GRIFIN,
GRIK4, GRIN1, GRIN2C, GRIN2D, GRIN3A, GRIN3B, GRINA, GRK2, GRK3, GRK4, GRM2, GRPEL2, GRSF1, GRWD1, GSC2, GSDMA, GSDMD, GSK3A, GSK3B, GSKIP, GSPT1, GSR, GSS, GSTCD, GSTZ1,
GTF2E1, GTF2E2, GTF2F2, GTF2H1, GTF2H3, GTF2H4, GTF2H5, GTF2I, GTF3A, GTF3C1, GTF3C2, GTF3C3, GTF3C4, GTF3C5, GTF3C6, GTPBP2, GTPBP3, GTPBP4, GTPBP6, GTPBP8, GUCA2B, GUCD1, GUK1, GUSB, GVQW3,
GYS1, GZF1, GZMM, H1-10, H1-2, H1-4, H1-5, H2AC4, H2AX, H2AZ2, H2BC1, H2BC11, H2BC26, H2BC4, H2BC5, H3C1, H4C1, H6PD, HABP4, HACD1, HACD2, HACD3, HACE1, HACL1, HACL2,
HADHA, HAGH, HAPSTR1, HARS1, HARS2, HASPIN, HAUS2, HAUS3, HAUS4, HAUS5, HBA1, HBEGF, HCFC1, HCFC1R1, HCFC2, HCN2, HCN3, HDAC1, HDAC10, HDAC11, HDAC2, HDAC3, HDAC4, HDAC6, HDGF,
HDGFL2, HDHD2, HEATR5A, HEATR6, HEBP1, HECTD1, HECTD3, HECTD4, HELQ, HELZ, HELZ2, HEMK1, HEMK2, HERC1, HERC3, HERC4, HES1, HES2, HES4, HES7, HEXA, HEXIM1, HEY1, HEYL, HGFAC,
HGH1, HGSNAT, HHEX, HIBADH, HIBCH, HIF1AN, HIGD1A, HIGD2B, HIKESHI, HILPDA, HINFP, HINT3, HIP1, HIPK2, HIRA, HIVEP3, HJV, HK1, HK2, HLA-DMA, HLA-DPA1, HLCS, HLTF, HM13, HMBOX1,
HMG20A, HMGA1, HMGB1, HMGCL, HMGN2, HMGN3, HMGN4, HMGXB3, HMGXB4, HMOX2, HMX3, HNRNPA0, HNRNPA2B1, HNRNPA3, HNRNPAB, HNRNPDL, HNRNPF, HNRNPH1, HNRNPL, HNRNPR, HNRNPUL1, HNRNPUL2, HNRNPUL2-BSCL2, HOMER1, HOMER3,
HOOK2, HOOK3, HORMAD1, HOXC11, HOXC13, HOXC9, HOXD1, HOXD4, HP1BP3, HPCA, HPCAL4, HPN, HPRT1, HPS1, HPS3, HPS4, HPS5, HPS6, HPSE, HPX, HRAS, HRH2, HRH3, HROB, HS1BP3,
HS3ST3A1, HS3ST6, HS6ST1, HSD11B1L, HSD11B2, HSD17B3, HSD17B8, HSD3B2, HSDL1, HSF1, HSF2BP, HSF4, HSP90AA1, HSPA14, HSPA1A, HSPA1B, HSPA1L, HSPA4, HSPA4L, HSPA5, HSPA6, HSPA8, HSPB6, HSPB9, HSPBAP1,
HSPBP1, HSPE1, HSPE1-MOB4, HSPG2, HSPH1, HTD2, HTR5A, HTR6, HTR7, HTRA2, HUS1, HYCC1, HYCC2, HYKK, HYOU1, IARS1, IARS2, IBA57, IBTK, ICAM1, ICAM5, ICE2, ICMT, ID1, ID2,
IDE, IDH1, IDH2, IDH3A, IDH3B, IDH3G, IDI1, IDNK, IDUA, IER2, IER3, IER5, IER5L, IFFO2, IFI27L1, IFI35, IFI6, IFNAR1, IFNAR2, IFNGR1, IFT122, IFT140, IFT172, IFT20, IFT25,
IFT54, IFT56, IFT70A, IFT80, IFT81, IGDCC4, IGF1R, IGF2BP1, IGF2BP2, IGF2BP3, IGF2R, IGFBP4, IGFBP7, IGHMBP2, IGLJ4, IGLJ5, IGLJ6, IGLJ7, IGLV1-40, IGLV1-47, IGLV11-55, IGLV2-23, IGLV3-10, IGLV3-12, IGLV3-21,
IGLV4-3, IGLV4-60, IGLV4-69, IGLV6-57, IGSF9, IKBKB, IKZF3, IKZF4, IL10RA, IL11, IL12A, IL12RB1, IL13RA1, IL17RA, IL17RB, IL23A, IL3, IL40, IL4I1, IL5, IL5RA, IL6ST, ILF2, ILF3, ILK,
ILKAP, IMMP1L, IMMP2L, IMP3, IMP4, IMPDH2, INAFM1, INAFM2, INAVA, INCA1, ING1, ING2, ING3, ING4, ING5, INKA2, INO80, INO80B, INO80B-WBP1, INO80C, INPP4A, INPP5A, INPP5B, INPP5E, INPP5J,
INPP5K, INSIG1, INSR, INSRR, INTS1, INTS10, INTS11, INTS14, INTS15, INTS2, INTS3, INTS4, INTS5, INVS, IP6K1, IPMK, IPO11, IPO13, IPO4, IPO7, IPO9, IPPK, IQANK1, IQCC, IQCE,
IQCH, IQCN, IQGAP2, IQGAP3, IQSEC1, IRAK1, IRAK2, IRAK4, IREB2, IRF1, IRF2, IRF2BP1, IRF2BP2, IRF2BPL, IRF3, IRGQ, IRX5, ISCA1, ISCA2, ISCU, ISG15, ISG20, ISG20L2, ISM2, ISOC1,
ISY1, ITCH, ITFG1, ITGA4, ITGA7, ITGA9, ITGAE, ITGB1BP1, ITGB2, ITGB4, ITPKA, ITPKC, ITPR1, ITPR2, ITPRID2, ITSN1, ITSN2, IVNS1ABP, IWS1, IZUMO4, JADE3, JAGN1, JAK1, JAKMIP1, JARID2,
JKAMP, JMJD1C, JMJD4, JMJD6, JMJD7, JMJD8, JMY, JOSD2, JPH3, JPT2, JRK, JSRP1, JTB, JUN, JUNB, JUND, KANK2, KANSL1L, KAT14, KAT2A, KAT2B, KAT5, KAT6A, KAT6B, KAT7,
KATNAL1, KATNAL2, KATNB1, KATNBL1, KATNIP, KAZALD1, KBTBD3, KBTBD4, KBTBD6, KBTBD7, KCMF1, KCNA7, KCNAB2, KCNC3, KCNC4, KCNG1, KCNG3, KCNG4, KCNH1, KCNH2, KCNH4, KCNH6, KCNH8, KCNJ11, KCNK1,
KCNK12, KCNK5, KCNK9, KCNN3, KCNQ4, KCNS2, KCTD10, KCTD12, KCTD15, KCTD16, KCTD19, KCTD5, KCTD6, KCTD9, KDELR1, KDELR2, KDM1B, KDM2A, KDM4B, KDM5A, KDM5B, KDM6A, KDM7A, KDM8, KDSR,
KHDC4, KHDRBS1, KHK, KHSRP, KIAA0040, KIAA0319L, KIAA0513, KIAA0825, KIAA1143, KIAA1328, KIAA1549, KIAA1549L, KIAA1586, KIAA1671, KIAA2013, KIDINS220, KIF11, KIF13A, KIF14, KIF15, KIF16B, KIF17, KIF18A, KIF1B, KIF1C,
KIF22, KIF23, KIF26B, KIF27, KIF2A, KIF2C, KIF3A, KIF3C, KIF7, KIF9, KIFC1, KIFC2, KIN, KIRREL3, KISS1R, KIZ, KLC2, KLF1, KLF10, KLF11, KLF13, KLF15, KLF16, KLF3, KLF6,
KLHDC10, KLHDC3, KLHDC4, KLHL11, KLHL17, KLHL18, KLHL2, KLHL20, KLHL22, KLHL23, KLHL24, KLHL27, KLHL32, KLHL36, KLHL42, KLHL5, KLHL7, KLLN, KLRG1, KMT2A, KMT2B, KMT2C, KMT2E, KMT5B, KMT5C,
KNL1, KNOP1, KPNA4, KPNA5, KPNA6, KPNB1, KPTN, KRABD2, KRABD3, KRABD4, KRAS, KRCC1, KREMEN2, KRIT1, KRT10-AS1, KRT15, KRT19, KRT36, KRTAP5-5, KSR1, KTI12, KYAT1, KYAT3, L2HGDH, L3HYPDH,
L3MBTL1, L3MBTL2, LACTB, LACTB2, LAMA5, LAMB1, LAMB2, LAMC1, LAMC3, LAMP1, LAMTOR1, LAMTOR2, LAMTOR4, LANCL2, LARP1B, LARP4B, LARP7, LASP1, LATS1, LATS2, LBH, LBHD1, LBX2, LCA5, LCA5L,
LCMT1, LCN12, LCN8, LCN9, LCORL, LCP1, LDAH, LDHA, LDHAL6A, LDLRAP1, LECT2, LEFTY1, LEKR1, LEMD1, LEMD2, LEMD3, LENEP, LENG1, LEO1, LEPR, LEPROTL1, LETM1, LETMD1, LGALS1, LGALS3BP,
LGALS8, LHB, LHFPL5, LHPP, LHX1, LIAT1, LIG1, LIG3, LIG4, LIN28A, LIN37, LIN52, LIN54, LIN7C, LIPA, LIPT1, LLGL1, LLGL2, LLPH, LMAN1, LMAN2, LMBR1, LMBRD2, LMF1, LMF2,
LMLN, LMNA, LMNB2, LMNTD2, LMO2, LMTK1, LMTK2, LMTK3, LNP1, LNPEP, LNX2, LOC102723971, LOC112694756, LOC441493, LONP1, LONP2, LOXL4, LPCAT1, LPCAT2, LPCAT3, LPCAT4, LPGAT1, LPIN2, LPIN3, LPXN,
LRBA, LRCH4, LRFN4, LRIF1, LRP1, LRP11, LRP2, LRP2BP, LRP3, LRP5, LRP5L, LRP6, LRPAP1, LRPPRC, LRRC10B, LRRC14, LRRC20, LRRC23, LRRC24, LRRC27, LRRC36, LRRC37A3, LRRC40, LRRC42, LRRC45,
LRRC46, LRRC47, LRRC4B, LRRC56, LRRC57, LRRC58, LRRC59, LRRC63, LRRC7, LRRC71, LRRC74B, LRRC75B, LRRC8A, LRRC8B, LRRC8D, LRRC8E, LRRCC1, LRRTM1, LRSAM1, LRWD1, LSG1, LSM1, LSM10, LSM14A, LSM14B,
LSM2, LSM3, LSM4, LSM5, LSM7, LSS, LTAP1, LTBP1, LTBP2, LTBP3, LTBP4, LTC4S, LTN1, LUC7L, LUC7L2, LUC7L3, LUZP1, LYAR, LYL1, LYN, LYPD2, LYPD5, LYPLAL1, LYRM1, LYRM4,
LYRM7, LYSET, LYSMD2, LYSMD3, LYSMD4, LZIC, LZTR1, LZTS3, M6PR, MACO1, MACROD1, MACROH2A2, MAD2L1BP, MADCAM1, MAEA, MAF1, MAFA, MAFG, MAGEA8, MAGEF1, MAGI3, MAGOH, MAIP1, MAJIN, MAK,
MAMDC4, MAML1, MAML2, MAML3, MAMSTR, MAN1A2, MAN1B1, MAN1C1, MAN2A1, MAN2B2, MAN2C1, MANBA, MANBAL, MANEAL, MANF, MAP1A, MAP1LC3B, MAP2, MAP2K1, MAP2K2, MAP2K3, MAP2K5, MAP2K7, MAP3K1, MAP3K10,
MAP3K11, MAP3K12, MAP3K14, MAP3K4, MAP3K5, MAP3K7, MAP4K1, MAP4K2, MAP4K3, MAP7, MAPK1, MAPK11, MAPK14, MAPK1IP1L, MAPK8, MAPK8IP1, MAPK8IP2, MAPK8IP3, MAPK9, MAPKAPK5, MAPRE1, MAPRE2, MAPRE3, MAPT, MARCHF10,
MARCHF2, MARCHF3, MARCHF4, MARCHF6, MARCHF7, MARCHF8, MARCKSL1, MARK3, MARK4, MARS1, MARS2, MAST1, MAST3, MASTL, MAT2A, MATCAP1, MATN3, MATR3, MAU2, MAX, MAZ, MBD1, MBD3, MBD3L1, MBD4,
MBD5, MBD6, MBLAC2, MBOAT1, MBOAT2, MBOAT7, MBTD1, MBTPS1, MBTPS2, MC5R, MCAT, MCCC2, MCEE, MCFD2, MCIDAS, MCM10, MCM3AP, MCM4, MCM5, MCM7, MCM8, MCMBP, MCOLN1, MCPH1, MCRIP1,
MCRIP2, MCTP1, MCUB, MCUR1, MDH2, MDM2, MDN1, ME1, MEA1, MEAF6, MECR, MED11, MED13, MED13L, MED14, MED15, MED16, MED18, MED20, MED23, MED25, MED26, MED27, MED28, MED30,
MED4, MED9, MEF2B, MEF2D, MEGF10, MEGF11, MEGF6, MEGF8, MEGF9, MEIG1, MEIS2, MELK, MELTF, MEPCE, MERTK, MET, METAP1, METAP2, METRNL, METTL1, METTL13, METTL17, METTL18, METTL22, METTL23,
METTL25, METTL25B, METTL26, METTL27, METTL3, METTL4, METTL5, METTL9, MEX3A, MEX3B, MEX3D, MFAP1, MFAP3, MFF, MFGE8, MFHAS1, MFN1, MFN2, MFRP, MFSD1, MFSD12, MFSD2B, MFSD8, MGAT2, MGAT4A,
MGAT4B, MGAT5, MGAT5B, MGME1, MGRN1, MGST3, MIA2, MIA3, MIB1, MIB2, MICAL3, MICALL2, MICOS10, MICOS10-NBL1, MICOS13, MICU2, MICU3, MID1IP1, MIDN, MIEF2, MIER1, MIER2, MIF4GD, MIGA1, MIIP,
MIMS1, MIMS2, MINDY1, MINDY2, MINDY4, MINK1, MIOS, MIPEP, MIR1915HG, MIS12, MIS18A, MISFA, MISO1, MISP, MISP3, MITD1, MKI67, MKKS, MKLN1, MKNK2, MKRN1, MKRN2, MKRN3, MKS1, MLEC,
MLF1, MLH1, MLLT1, MLNR, MLX, MLXIP, MLYCD, MMACHC, MMADHC, MMGT1, MMP11, MMP17, MMP24, MMP24OS, MMP25, MMS19, MNAT1, MND1, MNMIP1, MNT, MOAP1, MOB1A, MOB3A, MOCS1, MOCS3,
MOGS, MOK, MON1B, MON2, MORC2, MORC3, MORN1, MORN2, MORN4, MOSPD2, MPC1, MPC2, MPDU1, MPDZ, MPG, MPHOSPH6, MPHOSPH8, MPIG6B, MPND, MPP1, MPP3, MPST, MPV17L2, MRE11, MRFAP1,
MRGBP, MRI1, MRM1, MRM3, MROH1, MROH5, MROH8, MRPL10, MRPL12, MRPL13, MRPL14, MRPL15, MRPL17, MRPL18, MRPL20, MRPL21, MRPL3, MRPL30, MRPL33, MRPL36, MRPL39, MRPL4, MRPL40, MRPL41, MRPL44,
MRPL46, MRPL47, MRPL49, MRPL50, MRPL54, MRPL55, MRPL57, MRPL58, MRPL9, MRPS11, MRPS12, MRPS14, MRPS15, MRPS16, MRPS18A, MRPS18B, MRPS18C, MRPS2, MRPS23, MRPS28, MRPS31, MRPS34, MRPS7, MRPS9, MRRF,
MRS2, MRTFB, MRTO4, MSANTD3, MSANTD4, MSH4, MSH5, MSL1, MSLN, MSMO1, MSRB1, MSRB2, MST1, MSX1, MTA3, MTARC1, MTARC2, MTBP, MTCH1, MTCH2, MTCL1, MTCL2, MTDH, MTERF1, MTERF3
